# ubiquitin-dependent protein binding

Organism: Homo sapiens
Source: miEAA, miRPathDB GO Molecular function mature

microRNAs (1):
hsa-miR-505-3p
